# abnormal lip morphology

Organism: Mus musculus
Source: Mouse Genome Informatics, Mammalian Phenotype annotations of single-gene genotypes

any structural anomaly of the fleshy margins of the mouth

Genes whose perturbation gives this phenotype (3):
- Mbd5 (methyl-CpG binding domain protein 5): Mbd5<tm1b(EUCOMM)Wtsi>/Mbd5<+>
- Zdhhc2 (zinc finger, DHHC domain containing 2): Zdhhc2<tm1b(KOMP)Wtsi>/Zdhhc2<tm1b(KOMP)Wtsi>
- Hras (Hras proto-oncogene, GTPase): Hras<tm2Xbr>/Hras<tm2Xbr> PMID:18483625

Further genes annotated to more specific terms (53):
Abca12 Alx1 Arl6 Atmin b2b1854Clo b2b2140Clo b2b2362.2Clo b2b2362Clo b2b2739Clo b2b3077.2Clo b2b3077Clo b2b827Clo Br Cdon clf2 Cplane1 Cplane2 Csgalnact1 Disp1 Dzip1l Ednrb Ermp1 Esrp1 Frem1 Gldc
Gli3 Hoxb1 Hoxb2 Kif7 lgl Lrp6 Mks1 Myh10 Ndst1 Pds5b Pgap2 Pnpla1 Rad23b Rpgrip1l Rpl38 Rspo2 Satb2 Sfn Sox11 Tbc1d32 Tbx10 Tcof1 Tgif1 Tmem107 Wdr19
Wnt5a Wnt9b Zeb1

Identifier: MP:0003769
Parent terms: is a abnormal mouth morphology
Child terms with annotated genes: abnormal lip shape (41); eclabion (2); thick lip (1); thin lip (2); fused lips (1); abnormal upper lip morphology (48); abnormal lower lip morphology (2)
